DNA damage response, signal transduction resulting in transcription
Rattus norvegicus, Gene Ontology annotations

A cascade of processes initiated in response to the detection of DNA damage, and resulting in the induction of transcription.

Identifier: GO:0042772
Parent terms: is a signal transduction in response to DNA damage
Aspect: biological process
Evidence codes: ISO sequence orthology; ISS sequence or structural similarity

Genes annotated directly (1):
- Mad2l2 (mitotic arrest deficient 2 like 2): involved in, ISS; ISO
